# rRNA base methylation

Organism: Macaca mulatta
Source: Gene Ontology annotations
Aspect: biological process
Evidence codes: IBA biological aspect of ancestor; IEA electronic annotation

The addition of a methyl group to an atom in the nucleoside base portion of a nucleotide residue in an rRNA molecule.

Genes annotated directly (6):
- ALG9 (ALG9 alpha-1,2-mannosyltransferase): involved in, IEA
- EMG1 (EMG1 N1-specific pseudouridine methyltransferase): involved in, IBA; IEA
- FDXACB1 (ferredoxin-fold anticodon binding domain containing 1): involved in, IEA
- METTL15 (methyltransferase like 15): involved in, IBA; IEA
- NOP2 (NOP2 nucleolar protein): involved in, IBA
- NSUN5 (NOP2/Sun RNA methyltransferase 5): involved in, IBA; IEA

Further genes annotated to more specific terms (2):
BUD23, TRMT112

Identifier: GO:0070475
Parent terms: is a rRNA methylation
Child terms with annotated genes: rRNA (guanine-N7)-methylation (2)
